site-specific DNA-methyltransferase (adenine-specific) activity
Gallus gallus, Gene Ontology annotations

Catalysis of the reaction: S-adenosyl-L-methionine + DNA adenine = S-adenosyl-L-homocysteine + DNA 6-methylaminopurine.

Identifier: GO:0009007
Parent terms: is a S-adenosylmethionine-dependent methyltransferase activity; is a DNA-methyltransferase activity
Aspect: molecular function
Evidence codes: IBA biological aspect of ancestor; IEA electronic annotation

Genes annotated directly (2):
- METTL4 (methyltransferase like 4): enables, IBA; IEA
- N6AMT1 (N-6 adenine-specific DNA methyltransferase 1 (putative)): enables, IEA
